Organism: Bos taurus
Source: Gene Ontology annotations
Aspect: molecular function
Evidence codes: IEA electronic annotation

Genes annotated directly (2):
- PCK1: enables, IEA
- PCK2: enables, IEA

GO term: phosphoenolpyruvate carboxykinase activity
Catalysis of the reaction: phosphate + oxaloacetate = phosphoenolpyruvate + CO2 + other reaction products.
Identifier: GO:0004611
Parent terms: is a carboxy-lyase activity
Child terms with annotated genes: phosphoenolpyruvate carboxykinase (GTP) activity (2)
